UTP and CTP dephosphorylation I
Homo sapiens, Biocyc, Enrichment Map gene sets

Identifier: PWY-7185

Genes (3):
NTPCR CTPS1 CTPS2
